Gene set: WT1 human tf ARCHS4 coexpression
Species: Homo sapiens
Database: Enrichr library ARCHS4 TFs Coexp
Set type: genes whose expression correlates most with the named gene across public RNA-seq samples
Resource: http://amp.pharm.mssm.edu/archs4

Genes (299):
CR848007.2, OBSL1, LBHD1, MOB2, GATA6, RPSAP70, PLEKHG1, CEP295, KRABD1, LINC03124, ANKRD7, THEM4, MATR3, CSDC2, ZNF785, ZDHHC8BP, ATP10D, RTN4IP1, RP1-199J3.5, NIPBL, PRMT2, TOX3, AAR2, MTARC2, CH507-9B2.9,
SLC39A13, SCP2, PAXBP1, GATA4, PRDX6, RP11-15J10.1, CDC16, TAB1, NNT, CEP85L, COG4, PABIR2, ZFAND5, GATM, CTD-2517O10.5, TBP, SMARCD2, RPL9P28, GOLGA5, ESYT2, RPL12P44, TM9SF3, AP000349.2, HSFX2, Z83313.1,
P4HA3, KCNH4, RP11-1109M24.7, CYP39A1, TTC8, PRRG3, CCM2L, EGR2, ERCC5, RPS3AP6, ARHGAP12, RP5-1056L3.3, PLEKHA7, HOXD8, AVPI1, ZGLP1, ZSCAN31, RP5-994D16.12, HNRNPA1P55, ZNF680, FATE1, CHAD, KCNK15, RP11-154P18.2, PMM1,
SPG7, ZKSCAN7, CDC14A, TRIM61, RPSAP36, TTYH2, TWSG1, SCCPDH, NFE2L2, IFT70B, RTL8B, MANSC1, PRKAR2B, BNIP3P11, C8orf33, RP11-195B21.3, FBXL7, KLHL9, SDSL, PWWP3B, CH507-9B2.5, MAFF, NR4A2, CTD-2015B23.2, SERPINF1,
SSTR1, GPR135, CTSV, MTX3, IMP4, RP11-366M4.11, RP11-404O13.4, GZF1, NRBF2, TMLHE, CH17-472G23.1, GMFB, LRRC74BNL, LRRC75B, ELF4, VPS54, ST13P18, ANKRD26P1, GMCL1, PTCHD3P1, ZBTB24, RP4-535B20.2, CRTC3, ZBED3, FN3KRP,
ZFAND6, TBC1D22B, AIFM2, RGS12, ACTL6A, IFT74, HPS3, CHML, SLC52A3, HNMT, EGR4, KLHDC8A, PDE8A, RP11-346M5.1, AP000349.1, AC083873.4, WFIKKN2, MKRN4P, TRPC3, TOMM70, C1orf146, TMEM187, HOXD1, NRK, LARGE2,
NR5A1, CGNL1, AK3, NOSTRIN, ASXL1, WASHC2C, TPTE2P1, GNA14, SLC35E1P1, GCAT, TRIM45, RASL12, SLC4A3, ST13P4, DCAF4, CNTFR, TMEM67, NAB2, SLC41A3, ZNF83, TRERF1, GSTT2, SNX19P3, VIT, PTPN2P1,
AKTIP, OPN3, IL11RA, COASY, RP4-800M22.4, CTD-2369P2.10, GPHA2, TULP1, CTB-95D12.1, RPL17P1, HERC2P2, EIF3KP1, RP11-342F17.2, DGLUCY, ACCS, SLC8B1, URAHP, JAM2, KB-1582A10.1, CLPX, RPL3P5, NARS1, GNG7, SERPINA5, TAF1A,
ZFYVE1, SLC35H1, TCEA1, PDZRN3, SPRR2F, DNAJC27, APOBEC3G, MBTPS2, MAGED1, FAM153B, FAM227B, MROH8, GAPDHP59, FAM117A, PLAC1, ZCCHC12, PCYOX1L, CDKL5, AMHR2, RP11-488L18.3, BMPR2, PNKD, CNTNAP3P5, NRDE2, SLC30A1,
MBIP, RAB10, CCDC93, ASH2L, AC004381.8, THEM6, ZBTB2, UBXN2B, GCFC2, SLC26A11, WWC2, LVRN, WWOX, RP1-152L7.5, DRC4, GAB2, ATP2C1, NYNRIN, SLC25A38, PRRT1, STAR, GS1-21A4.2, ISY1, ZBTB7C, NUDT10,
VAMP3, RP11-422P24.9, ALG1L13P, BPTF, ACTG1P24, DPF3, FGF23, MAPKAPK3, NOMO2, RNPS1P1, RPL7P58, TAPT1, CPLX4, INHA, YPEL2, TMEM117, SPIN1, PPP4R4, ANGEL2, EIF2B2, BRME1, NCOA6, PRND, MICALL1, GLT8D2,
CPTP, ADRB1, AC009133.22, POU2AF3, BZW1, RNF215, FAM86B3P, PIP5K1B, MTERF4, CNTNAP3P1, ST6GALNAC4, RP11-548K12.1, OSGEPL1, CEP95, GALC, FAM163A, UBBP3, ZWILCH, WLS, FOS, GJC3, TSN, PSEN2, GALNT18
